# Prominent forehead

Organism: Homo sapiens
Source: DisGeNET, all sources
Class: Finding

Score 0.1 to 0.3 (159):
ATIC, BRAF, SERPINH1, CCND2, CDC42, CDKN1C, CHD3, CLCN7, COL1A1, COL2A1, CPT2, DHCR24, DYNC1H1, DPH1, DVL1, DVL3, DYRK1A, ERF, FBN1, GPC4, FGFR2, FOXC1, FLNA, FLNB, MTOR,
FUCA1, FZD2, GCDH, GLE1, GNS, HRAS, IGF1, IGF2, ITGA3, KCNJ1, KCNQ1, LBR, LMNA, LRP4, MECP2, MID1, MYH3, NFIX, NPR2, NRAS, OPHN1, PDGFRB, PEPD, PEX6, PIK3R1,
PITX2, PMM2, POU1F1, PPP1CB, PRKD1, PTCH1, PURA, PEX5, PYCR1, ALDH18A1, RAF1, DPF2, RMRP, RPS6KA3, RYR1, SKIC2, SON, STAT3, CDKL5, TAF1, TBCE, TRAF6, TRPS1, WNT5A, SHOC2,
USP9X, NAA10, TRRAP, PLA2G6, MBTPS1, GPAA1, AP1S2, HERC1, TRIP11, CHST3, PIGL, SKIC3, IFT140, PTDSS1, ARNT2, MED12, GNE, FARSB, ABCC9, LRPPRC, ZMPSTE24, APC2, ZBTB18, MAB21L2, EDAR,
PUF60, KDM1A, KDM6B, SPECC1L, MED13L, ADNP, COG4, POC1A, SETBP1, B3GAT3, FOXP1, IFT81, SETD2, EFEMP2, PAM16, GMNN, WAC, ACTL6B, LARP7, NANS, P4HTM, IARS2, ERMARD, KMT2E, SMG9,
INPP5E, SNX14, GATAD2B, KIDINS220, HECW2, ZSWIM6, FAM111A, SMOC1, NSD1, VPS33A, UPF3B, ASXL3, TRAF7, COL27A1, ADAT3, SP7, EARS2, KDF1, B3GALT6, EDARADD, AMER1, B3GLCT, CKAP2L, ARX, ASXL1,
TAPT1, EBF3, BRWD3, NALCN, UNC80, SUMF1, SH3PXD2B, KIF7, D2HGDH

UMLS: C1837260
